apical ectodermal ridge pectoral fin bud
Danio rerio, Alliance of Genome Resources curated wild-type expression

Apical ectodermal ridge that is part of the pectoral fin bud.

Identifier: ZFA:0000085
Synonyms: AER pectoral fin; apical ectodermal ridge pectoral fin; apical ectodermal ridge pectoral fin buds; apical ectodermal ridge pectoral fins; apical fold pectoral fin
Parent terms: is a anatomical entity; is a apical ectodermal ridge; part of pectoral fin bud
Aspect: zebrafish anatomy

Genes expressed here (61):
- vcana (versican a): (Pharyngula:High-pec, RNA in situ) PMID:23441045
- sp8a (sp8 transcription factor a): (Pharyngula:High-pec, RNA in situ); (Pharyngula:Prim-15, RNA in situ); 2 more
- angptl7 (angiopoietin like 7): (Pharyngula:High-pec, RNA in situ); (Hatching:Long-pec, RNA in situ)
- dlx4b (distal-less homeobox 4b): (Pharyngula:Prim-25, RNA in situ); (Pharyngula:Prim-15, RNA in situ)
- unc5b (unc-5 netrin receptor B): (Pharyngula:High-pec, RNA in situ); (Hatching:Long-pec, RNA in situ); 2 more
- gdf6a (growth differentiation factor 6a): (Pharyngula:Prim-15, RNA in situ); (Pharyngula:Prim-25, RNA in situ); 2 more
- en1a (engrailed homeobox 1a): (Pharyngula:Prim-15, RNA in situ) PMID:10518498
- sb:cb846 (sb:cb846): (Hatching:Long-pec, RNA in situ); (Pharyngula:High-pec, RNA in situ)
- coro2aa (coronin 2Aa): (Pharyngula:Prim-25, RNA in situ); (Pharyngula:Prim-15, RNA in situ)
- gpd2 (glycerol-3-phosphate dehydrogenase 2 (mitochondrial)): (Hatching:Long-pec, RNA in situ); (Pharyngula:High-pec, RNA in situ)
- shox2 (shox homeobox 2): (Pharyngula:Prim-25, RNA in situ); (Pharyngula:Prim-15, RNA in situ)
- spint1a (serine peptidase inhibitor, Kunitz type 1 a): (Pharyngula:High-pec, RNA in situ); (Hatching:Long-pec, RNA in situ)
- ldlrap1a (low density lipoprotein receptor adaptor protein 1a): (Pharyngula:Prim-25, RNA in situ); (Pharyngula:Prim-15, RNA in situ)
- lhfpl6 (LHFPL tetraspan subfamily member 6): (Pharyngula:Prim-15, RNA in situ); (Pharyngula:High-pec, RNA in situ); 2 more
- fgf8a (fibroblast growth factor 8a): (Pharyngula:High-pec, RNA in situ) PMID:20574421; (Pharyngula:High-pec, RNA in situ) PMID:31175226; 8 more
- bmp4 (bone morphogenetic protein 4): (Pharyngula:High-pec, RNA in situ) PMID:23441045
- papss2b (3'-phosphoadenosine 5'-phosphosulfate synthase 2b): (Pharyngula:High-pec, RNA in situ); (Hatching:Long-pec, RNA in situ)
- plekhh1 (pleckstrin homology, MyTH4 and FERM domain containing H1): (Hatching:Long-pec, RNA in situ); (Pharyngula:High-pec, RNA in situ)
- vaspb (vasodilator stimulated phosphoprotein b): (Pharyngula:Prim-25, RNA in situ); (Pharyngula:Prim-15, RNA in situ)
- dlx5a (distal-less homeobox 5a): (Pharyngula:Prim-25, RNA in situ) PMID:24858471; (Pharyngula:High-pec, RNA in situ); 1 more
- krt99 (keratin 99): (Pharyngula:High-pec, RNA in situ); (Hatching:Long-pec, RNA in situ)
- fgf4 (fibroblast growth factor 4): (Pharyngula:Prim-25, RNA in situ) PMID:25255084; (Pharyngula:Prim-25, RNA in situ) PMID:16815307
- zic5 (Zic family zinc finger 5): (Pharyngula:Prim-25, RNA in situ); (Pharyngula:Prim-15, RNA in situ)
- hgd (homogentisate 1,2-dioxygenase): (Pharyngula:High-pec, RNA in situ); (Hatching:Long-pec, RNA in situ)
- mxra5b (matrix-remodelling associated 5b): (Hatching:Long-pec, RNA in situ); (Pharyngula:High-pec, RNA in situ)
- prdm1a (PR domain containing 1a, with ZNF domain): (Pharyngula:Prim-25, RNA in situ) PMID:16949569; (Pharyngula:Prim-25, RNA in situ) PMID:19777590; 5 more
- col14a1a (collagen, type XIV, alpha 1a): (Hatching:Long-pec, RNA in situ); (Pharyngula:High-pec, RNA in situ)
- epcam (epithelial cell adhesion molecule): (Hatching:Long-pec, RNA in situ); (Pharyngula:High-pec, RNA in situ); 2 more
- dlx2a (distal-less homeobox 2a): (Pharyngula:Prim-15, RNA in situ) PMID:16949569; (Pharyngula:Prim-15, RNA in situ) PMID:12223419; 7 more
- arhgap29b (Rho GTPase activating protein 29b): (Hatching:Long-pec, RNA in situ); (Pharyngula:High-pec, RNA in situ)
- chsy1 (chondroitin sulfate synthase 1): (Pharyngula:Prim-25, RNA in situ); (Pharyngula:High-pec, RNA in situ); 2 more
- megf6b (multiple EGF-like-domains 6b): (Pharyngula:Prim-25, RNA in situ) PMID:33026655
- nid2a (nidogen 2a (osteonidogen)): (Hatching:Long-pec, RNA in situ); (Pharyngula:High-pec, RNA in situ)
- megf6a (multiple EGF-like-domains 6a): (Pharyngula:Prim-25, RNA in situ) PMID:33026655
- zic2a (zic family member 2 (odd-paired homolog, Drosophila), a): (Hatching:Long-pec, RNA in situ); (Pharyngula:High-pec, RNA in situ)
- msx2b (muscle segment homeobox 2b): (Pharyngula:High-pec, RNA in situ); (Hatching:Long-pec, RNA in situ)
- angptl6 (angiopoietin like 6): (Pharyngula:High-pec, RNA in situ); (Hatching:Long-pec, RNA in situ)
- selenof (selenoprotein F): (Pharyngula:High-pec, RNA in situ); (Hatching:Long-pec, RNA in situ)
- arl4ca (ARF like GTPase 4Ca): (Pharyngula:High-pec, RNA in situ); (Hatching:Long-pec, RNA in situ)
- ecm2 (extracellular matrix protein 2, female organ and adipocyte specific): (Hatching:Long-pec, RNA in situ); (Pharyngula:Prim-25, RNA in situ); 2 more
- capns1a (calpain, small subunit 1 a): (Hatching:Long-pec, RNA in situ); (Pharyngula:High-pec, RNA in situ)
- msx2a (muscle segment homeobox 2a): (Hatching:Long-pec, RNA in situ); (Pharyngula:High-pec, RNA in situ)
- lama5 (laminin subunit alpha 5): (Hatching:Long-pec, RNA in situ); (Pharyngula:High-pec, RNA in situ)
- bambia (BMP and activin membrane bound inhibitor a): (Pharyngula:High-pec, RNA in situ); (Pharyngula:Prim-15, RNA in situ); 2 more
- ogna (osteoglycin, paralog a): (Pharyngula:High-pec, RNA in situ); (Hatching:Long-pec, RNA in situ)
- fibinb (fin bud initiation factor b): (Pharyngula:Prim-15, RNA in situ); (Pharyngula:Prim-25, RNA in situ); 2 more
- im:7150988 (im:7150988): (Pharyngula:High-pec, RNA in situ); (Hatching:Long-pec, RNA in situ)
- hapln3 (hyaluronan and proteoglycan link protein 3): (Pharyngula:Prim-15, RNA in situ); (Pharyngula:Prim-25, RNA in situ); 2 more
- zgc:66479 (zgc:66479): (Pharyngula:High-pec, RNA in situ); (Hatching:Long-pec, RNA in situ)
- tcf7 (transcription factor 7): (Pharyngula:Prim-25, RNA in situ) PMID:18065431
- bgnb (biglycan b): (Hatching:Long-pec, RNA in situ); (Pharyngula:High-pec, RNA in situ)
- fgf24 (fibroblast growth factor 24): (Pharyngula:High-pec, RNA in situ) PMID:31175226; (Pharyngula:Prim-15, RNA in situ) PMID:19887586; 4 more
- fgf16 (fibroblast growth factor 16): (Pharyngula:Prim-25, RNA in situ) PMID:25255084; (Pharyngula:Prim-25, RNA in situ) PMID:16815307; 1 more
- apoeb (apolipoprotein Eb): (Hatching:Long-pec, RNA in situ); (Pharyngula:High-pec, RNA in situ); 1 more
- sb:cb653 (sb:cb653): (Hatching:Long-pec, RNA in situ); (Pharyngula:High-pec, RNA in situ)
- lamb1a (laminin subunit beta 1a): (Pharyngula:High-pec, RNA in situ); (Hatching:Long-pec, RNA in situ)
- bmp2b (bone morphogenetic protein 2b): (Pharyngula:Prim-25, RNA in situ) PMID:10518498; (Pharyngula:Prim-15, RNA in situ) PMID:10518498; 1 more
- cyp1a (cytochrome P450, family 1, subfamily A): (Hatching:Long-pec, RNA in situ); (Pharyngula:Prim-15, RNA in situ); 2 more
- wnt7aa (wingless-type MMTV integration site family, member 7Aa): (Pharyngula:Prim-15, RNA in situ) PMID:22619390
- bmp16 (bone morphogenetic protein 16): (Pharyngula:Prim-25, RNA in situ) PMID:19951429
- sparc (secreted protein, acidic, cysteine-rich (osteonectin)): (Pharyngula:High-pec, RNA in situ); (Hatching:Long-pec, RNA in situ)
